Gene set: JK1
Species: Homo sapiens
Database: Harmonizome dataset CCLE Cell Line Gene CNV Profiles
Set type: cell line
Association: gene-cell line associations by copy number variation of gene across cell lines
Measurement: copy number variation by microarray

High copy number (1):
- ZNF705G (zinc finger protein 705G)

Low copy number (399):
SRGAP2B AMPH CPD DPYD BBS7 TMPRSS11E MAP4K4 MED13L PDZRN3 HS6ST3 GUSBP10 GOLGA8DP LOC100130849 CFAP144P1 POU6F2-AS1 CDC14C ZNF716 LSM5 LOC100130673 OR4N2 RP9P RP9 NT5C3A MIR550A2 ZNRF2P1
MIR550B2 LINC00997 MRPL32 PSMA2 C7orf25 KBTBD2 MRPS24 LOC100506895 MIR3943 BLVRA FKBP9P1 RASA4CP SPDYE1 LINC00957 UBE2D4 POLR2J4 OGDH YKT6 MYL7 AEBP1 POLM PGAM2 DBNL GCK POLD2
MIR4649 TMED4 DDX56 PPIA H2AZ2 MIR4657 CAMK2B NUDCD3 RALA LOC646999 YAE1 INHBA LINC00265 FKBP9 GPR141 MIR1200 SFRP4 EPDR1 STARD3NL AOAH-IT1 URGCP-MRPS24 URGCP RPS2P32 MALSU1 CBX3
HNRNPA2B1 NFE2L3 VPS41 GPNMB IL6 NUP42 SNORD93 TOMM7 LOC100506178 LOC401324 ZNF479 HUS1 SUN3 C7orf57 UPP1 PKD1L1-AS1 CCT6A PSPH SNORA15 EEPD1 LINC02902 LINC00525 NUPR2 CHCHD2 PHKG1
SUMF2 PTPN1 MRPS17 ZNF713 SNX10 PTPRM GARS1 LOC401320 CRHR2 MIR550A1 MIR550B1 GGCT DKFZP586I1420 ZNRF2 DPY19L1P1 AQP1 INMT SNORA9 SNHG15 PURB MYO1G NACAD SNORA5A SNORA5C SNORA5B
RAMP3 HOXA10-HOXA9 HOXA3 HOXA6 HOXA2 HOXA1 HOXA9 HOXA10 HOXA-AS3 SKAP2 HOTAIRM1 HOXA4 HOXA7 HOXA5 MIR196B HOXA10-AS LINC02860 NPC1L1 TRIL PRR15 RNY5 SEPTIN7P2 ADCY1 IGFBP3 IGFBP1
ZMIZ2 LINC01446 DKFZp434L192 MPLKIP HERPUD2 NME8 AOAH MATCAP2 KIAA0087 MIR148A CLK2P1 CCDC126 FAM221A ZEB2 POM121L12 HYCC1 MTURN FKBP14 COA1 LOC650226 MIR550A3 INHBA-AS1 HPVC1 POTEH TBX20
DPY19L1 VSTM2A VSTM2A-OT1 SEPTIN14 TNS3 AVL9 NOD1 IGF2BP3 MINDY4 INMT-MINDY4 TMEM196 MIR3146 POLR1F FASTKD4 CCM2 LOC100506497 FERD3L TWIST1 NPVF CYCS NEUROD6 ANLN GSDME TRA2A STK31
PALS2 PLEKHA8 WIPF3 DPY19L2P3 ZNRF2P2 RPL23P8 OCM NIPSNAP2 SP4 ITPRID1 PPP1R17 GHRHR VOPP1 PRPS1L1 DPY19L2P1 DDC-AS1 DNM1P46 LOC441204 RNF216-IT1 EGFR-AS1 SEC61G NPY KLHL7-DT KLHL7 SCRN1
SP8 ZDHHC4 ZNF853 INTS15 NFIA OSBPL3 JAZF1-AS1 ACTB FSCN1 MIR589 FBXL18 COXFA4 EVX1 HOXA13 HOTTIP HOXA11 HOXA11-AS GRID2IP FAM220A KDELR2 RAC1 PMS2CL FIGNL1 ADCYAP1R1 VWC2
AIMP2 USP42 TAX1BP1 BMPER PER3P1 RNF216 C1GALT1 TMEM106B EIF2AK1 PKD1L1 CPVL WIPI2 RNF216P1 RBAKDN RBAK-RBAKDN RBAK MACC1-AS1 MACC1 ZNF12 AGR2 ANKMY2 AGR3 SOSTDC1 RPA3 AHR
SEPTIN7 PMS2 DAGLB SLC29A4 CDK13 ITGB8 VWDE ARL4A HIBADH LANCL2 BRAT1 MIR4648 CYTH3 LFNG AMZ1 MEOX2 SPMIP7 LOC100131257 ZPBP EGFR SCIN RADIL PAPOLB MIR4656 AP5Z1
MIOS CHST12 TTYH3 MIR3147 DDC LRRC72 TNRC18 GLCCI1 GSE1 MMD2 RAPGEF5 GNA12 SNX13 SPMIP4 FOXK1 ELFN1 COBL MRM2 NUDT1 TSPAN13 ICA1 PSMG3 INTS1 PSMG3-AS1 TFAMP1
TMEM184A MAFK UNCX HECW1 MIR4655 CRPPA-AS1 PHF14 SNX8 GRB10 NPSR1 BZW2 IKZF1 ZNF890P MICALL2 ZFAND2A JAZF1 CYP2W1 MIR339 IQCE ZNF815P ETV1 STEAP1B ANKRD11 COX19 COL28A1
STK17A FLJ44511 PDGFA DNAH11 CARD11 FOXL3-OT1 LOC442497 GPR146 CREB5 PRKAR1B DNAAF5 GET4 SUN1 ADAP1 FAM20C RUNX1 HDAC9 UMAD1 USP17L10 USP17L19 USP17L9P USP17L18 USP17L11 USP17L28 USP17L22
USP17L20 USP17L30 USP17L21 USP17L5 USP17L15 USP17L13 USP17L6P USP17L29 USP17L12 USP17L26 USP17L17 USP17L27 USP17L25 USP17L24 AKT3 GPER1 SUGCT EIF3B NXPH1 ABCB5 DGKB NPSR1-AS1 CRPPA CHN2
